nuclear RNA-directed RNA polymerase complex (GO:0031380)
Homo sapiens, miEAA, GO Annotations indirect mature

microRNAs (89):
hsa-miR-548aj-5p, hsa-miR-5706, hsa-miR-885-5p, hsa-miR-8067, hsa-miR-130a-3p, hsa-miR-302d-3p, hsa-miR-6508-5p, hsa-miR-519b-3p, hsa-miR-1299, hsa-miR-106a-5p, hsa-miR-5700, hsa-miR-520f-3p, hsa-miR-520d-3p, hsa-miR-302b-3p, hsa-miR-4496, hsa-miR-19a-3p, hsa-miR-7161-5p, hsa-miR-519d-3p, hsa-miR-548x-5p, hsa-miR-526b-3p, hsa-miR-454-3p, hsa-miR-5093, hsa-miR-6881-5p, hsa-miR-590-3p, hsa-miR-519a-3p,
hsa-miR-374b-5p, hsa-miR-5684, hsa-miR-106b-5p, hsa-miR-516b-5p, hsa-miR-651-3p, hsa-miR-4698, hsa-miR-6722-3p, hsa-miR-548u, hsa-miR-139-5p, hsa-miR-20b-5p, hsa-miR-4277, hsa-miR-548f-5p, hsa-miR-3666, hsa-miR-6874-3p, hsa-miR-520c-3p, hsa-miR-301a-3p, hsa-miR-17-5p, hsa-miR-19b-3p, hsa-miR-130b-3p, hsa-miR-302c-3p, hsa-miR-4782-5p, hsa-miR-302a-3p, hsa-miR-148b-3p, hsa-miR-5689, hsa-miR-615-3p,
hsa-miR-520e-3p, hsa-miR-142-5p, hsa-miR-153-3p, hsa-miR-20a-5p, hsa-miR-148b-5p, hsa-miR-4796-3p, hsa-miR-1909-3p, hsa-let-7e-5p, hsa-miR-1270, hsa-miR-519c-3p, hsa-miR-1251-5p, hsa-miR-548aw, hsa-miR-302e, hsa-miR-7106-3p, hsa-miR-577, hsa-miR-620, hsa-miR-548g-5p, hsa-miR-3613-3p, hsa-miR-2116-3p, hsa-miR-1468-3p, hsa-miR-520b-3p, hsa-miR-550b-3p, hsa-miR-152-3p, hsa-miR-376c-3p, hsa-miR-548ah-5p,
hsa-miR-4295, hsa-miR-4683, hsa-miR-584-3p, hsa-miR-23b-3p, hsa-miR-372-3p, hsa-miR-93-3p, hsa-miR-148a-3p, hsa-miR-3609, hsa-miR-373-3p, hsa-miR-93-5p, hsa-miR-375-3p, hsa-miR-301b-3p, hsa-miR-5590-3p, hsa-miR-520a-3p
